# Vps9d1

Organism: Mus musculus
Source: miEAA, miRTarBase mature

microRNAs (8):
- mmu-miR-34a-5p
- mmu-miR-34b-5p
- mmu-miR-34c-5p
- mmu-miR-449a-5p
- mmu-miR-449b
- mmu-miR-449c-5p
- mmu-miR-5107-5p
- mmu-miR-667-3p
